RAMP2 (Homo sapiens): relations recorded in curated interaction databases

RAMP2 interacts with ABCB6 (BioGRID) [PMID 33961781]; ABHD18 (BioGRID) [PMID 33961781]; ACAD10 (BioGRID) [PMID 33961781]; ACSF3 (BioGRID) [PMID 33961781]; ACTL6A (HPRD) [PMID 16230350]; ACTR5 (HPRD) [PMID 16230350]; ACTR6 (HPRD) [PMID 16230350]; ACTR8 (HPRD) [PMID 16230350]; ADCK1 (BioGRID) [PMID 33961781]; ADM (HPRD) [PMID 11387328]; AGPAT5 (BioGRID) [PMID 33961781]; ATP8B2 (BioGRID) [PMID 33961781]; BRD8 (HPRD) [PMID 16230350]; C3orf33 (BioGRID) [PMID 33961781]; CALCA (HPRD) [PMID 16531504]; CALCRL (HPRD) [PMID 10217420]; CDC6 (BioGRID) [PMID 33961781]; CDYL (BioGRID) [PMID 33961781]; CENPN (BioGRID) [PMID 33961781]; CIDEB (IntAct/BioGRID) [PMID 32296183]; CPT1A (BioGRID) [PMID 33961781]; CRCP (HPRD) [PMID 11754963]; CTSF (BioGRID) [PMID 33961781]; CYP27C1 (BioGRID) [PMID 33961781]; DHRS13 (BioGRID) [PMID 33961781].
RAMP2 interacts with DMAP1 (HPRD) [PMID 16230350]; DNAJC19 (BioGRID) [PMID 33961781]; DNAJC25 (BioGRID) [PMID 33961781]; EAF1 (HPRD) [PMID 17395368]; EAF2 (HPRD) [PMID 17395368]; ELL (HPRD) [PMID 17395368]; EP400 (HPRD) [PMID 16230350]; EPC1 (HPRD) [PMID 16230350]; FAM210B (BioGRID) [PMID 33961781]; FAR2 (BioGRID) [PMID 33961781]; GDAP1 (BioGRID) [PMID 33961781]; GHITM (BioGRID) [PMID 33961781]; GNL3L (BioGRID) [PMID 33961781]; GPD2 (BioGRID) [PMID 33961781]; GPR50 (BioGRID) [PMID 33961781]; GTPBP3 (BioGRID) [PMID 33961781]; GUF1 (BioGRID) [PMID 33961781]; GXYLT2 (BioGRID) [PMID 33961781]; IAPP (HPRD) [PMID 16531504]; ING3 (HPRD) [PMID 16230350]; INO80B (HPRD) [PMID 16230350]; INO80C (HPRD) [PMID 16230350]; INO80D (HPRD) [PMID 16230350]; INO80E (HPRD) [PMID 16230350]; KAT5 (HPRD) [PMID 16230350].
RAMP2 interacts with KIAA1586 (BioGRID) [PMID 33961781]; LARS2 (BioGRID) [PMID 33961781]; LCN2 (IntAct/BioGRID) [PMID 32296183]; LPCAT3 (BioGRID) [PMID 33961781]; LPCAT4 (BioGRID) [PMID 33961781]; MCRS1 (HPRD) [PMID 16230350]; MEAF6 (HPRD) [PMID 16230350]; MOCS1 (BioGRID) [PMID 33961781]; MORF4L1 (HPRD) [PMID 16230350]; MORF4L2 (HPRD) [PMID 16230350]; MRGBP (HPRD) [PMID 16230350]; MTFMT (BioGRID) [PMID 33961781]; NEK4 (BioGRID) [PMID 33961781]; NFRKB (HPRD) [PMID 16230350]; NOL3 (HPRD) [PMID 10644725]; NOMO1 (BioGRID) [PMID 33961781]; NR2F2 (BioGRID) [PMID 33961781]; NSUN3 (BioGRID) [PMID 33961781]; PAWR (HPRD) [PMID 16229834]; PDK1 (BioGRID) [PMID 33961781]; PEX6 (BioGRID) [PMID 33961781]; PIGM (BioGRID) [PMID 33961781]; PNPLA6 (BioGRID) [PMID 33961781]; POLG (BioGRID) [PMID 33961781]; PPOX (BioGRID) [PMID 33961781].
RAMP2 interacts with PTCD2 (BioGRID) [PMID 33961781]; PTEN (BioGRID) [PMID 30631154]; PTPMT1 (BioGRID) [PMID 33961781]; PXMP2 (BioGRID) [PMID 33961781]; RAMP1 (HPRD) [PMID 11754963]; RAMP3 (HPRD) [PMID 11387328]; RDH13 (BioGRID) [PMID 33961781]; REXO5 (BioGRID) [PMID 33961781]; RPP38 (BioGRID) [PMID 33961781]; RPUSD3 (BioGRID) [PMID 33961781]; RTEL1 (BioGRID) [PMID 33961781]; RUNDC3A (HPRD) [PMID 16189514]; RUVBL1 (HPRD) [PMID 16230350]; RUVBL2 (HPRD) [PMID 16230350]; SERAC1 (BioGRID) [PMID 33961781]; SLC10A7 (BioGRID) [PMID 33961781]; SLC25A30 (BioGRID) [PMID 33961781]; SLC25A35 (BioGRID) [PMID 33961781]; SLC25A40 (BioGRID) [PMID 33961781]; SLC25A42 (BioGRID) [PMID 33961781]; SLC30A9 (BioGRID) [PMID 33961781]; SLC31A2 (BioGRID) [PMID 14722252]; SLC35E1 (BioGRID) [PMID 33961781]; SLC7A3 (BioGRID) [PMID 33961781]; SRCAP (HPRD) [PMID 16230350].
RAMP2 interacts with SREBF2 (BioGRID) [PMID 33961781]; STK39 (BioGRID) [PMID 33961781]; TAP2 (BioGRID) [PMID 33961781]; TCF3 (HPRD) [PMID 10086727]; TEDC1 (BioGRID) [PMID 33961781]; TFB2M (BioGRID) [PMID 33961781]; TIGD5 (BioGRID) [PMID 33961781]; TMEM120A (BioGRID) [PMID 33961781]; TPM3 (HPRD) [PMID 16189514]; TRMT11 (BioGRID) [PMID 33961781]; TROAP (HPRD) [PMID 16230350]; TRRAP (HPRD) [PMID 16230350]; TTC28 (BioGRID) [PMID 33961781]; TUBB8 (BioGRID) [PMID 33961781]; VIPR1 (HPRD) [PMID 12446722]; VPS72 (HPRD) [PMID 16230350]; YEATS4 (HPRD) [PMID 16230350]; ZNHIT1 (HPRD) [PMID 16230350]; ZRANB3 (BioGRID) [PMID 33961781].
RAMP2 is in a complex with CALCR (IntAct) [PMID 14681455]; CALCRL (CORUM) [PMID 11387328].